Organism: Sus scrofa
Source: Gene Ontology annotations
Aspect: biological process
Evidence codes: IBA biological aspect of ancestor

Genes annotated directly (1):
- TRMU (tRNA mitochondrial 2-thiouridylase): involved in, IBA

GO term: mitochondrial tRNA wobble position uridine thiolation
The process in which a uridine residue at position 34 in the anticodon of a mitochondrial tRNA is post-transcriptionally thiolated at the C2 position. This process involves transfer of a sulfur from L-cysteine to position C2 by several steps.
Identifier: GO:1990799
Parent terms: is a tRNA wobble position uridine thiolation; is a mitochondrial tRNA wobble uridine modification; is a mitochondrial tRNA thio-modification
